Gene set: GOBP_GLUCURONATE_CATABOLIC_PROCESS
Species: Homo sapiens
Database: MSigDB 2026.2.Hs, GO biological process
Description: glucuronate catabolic process
Exact source: GO:0006064

Members (5):
- AKR1A1 (aldo-keto reductase family 1 member A1)
- CRYL1 (crystallin lambda 1)
- DCXR (dicarbonyl and L-xylulose reductase)
- SORD (sorbitol dehydrogenase)
- XYLB (xylulokinase)
